GO term: cytoskeleton-dependent intracellular transport
Species: Saccharomyces cerevisiae S288C
Database: Gene Ontology annotations
Description: The directed movement of substances along cytoskeletal fibers such as microfilaments or microtubules within a cell.
Identifier: GO:0030705
Parent terms: is a intracellular transport
Child terms with annotated genes: transport along microtubule (35); actin filament-based transport (5); vesicle cytoskeletal trafficking (5)
Aspect: biological process
Evidence codes: IBA biological aspect of ancestor

Genes annotated directly (3):
- KIP2 (Kip2p): involved in, IBA
- KIP3 (tubulin-dependent ATPase KIP3): involved in, IBA
- SMY1 (Smy1p): involved in, IBA

Further genes annotated to more specific terms (38):
AIM21, ARP1, ARP10, ASK1, BIK1, BIM1, CIK1, CMD1, DAD1, DAD2, DAD3, DAD4, DAM1, DUO1, DYN1, DYN2, DYN3, GPA1, HSK3, JNM1, KAR3, KAR9, LDB18, LDM1, MLC1,
MPS3, MYO2, MYO4, NDL1, NIP100, NUM1, PAC1, PAC11, SPC19, SPC34, TUB1, TUB3, YHC3
